# protein tetramerization

Organism: Canis lupus familiaris
Source: Gene Ontology annotations
Aspect: biological process
Evidence codes: IEA electronic annotation

The formation of a protein tetramer, a macromolecular structure consisting of four noncovalently associated identical or nonidentical subunits.

Genes annotated directly: involved in, IEA (19):
- FKRP (fukutin related protein)
- CPSF7 (cleavage and polyadenylation specific factor 7)
- TP53 (tumor protein p53)
- KCNC1 (potassium voltage-gated channel subfamily C member 1)
- OXA1L (OXA1L mitochondrial inner membrane protein)
- SNUPN (snurportin 1)
- TP63 (tumor protein p63)
- PKD2 (polycystin 2, transient receptor potential cation channel)
- TRPM1 (transient receptor potential cation channel subfamily M member 1)
- TRPM7 (transient receptor potential cation channel subfamily M member 7)
- PKD2L1 (polycystin 2 like 1, transient receptor potential cation channel)
- STK3 (serine/threonine kinase 3)
- TRPM3 (transient receptor potential cation channel subfamily M member 3)
- SNCA (synuclein alpha)
- TRPM6 (transient receptor potential cation channel subfamily M member 6)
- SHMT2 (serine hydroxymethyltransferase 2)
- CUTC (cutC copper transporter)
- TP73 (tumor protein p73)
- STK4 (serine/threonine kinase 4)

Further genes annotated to more specific terms (37):
- MCOLN1 (mucolipin TRP cation channel 1)
- GRIA3 (glutamate ionotropic receptor AMPA type subunit 3)
- USP16 (ubiquitin specific peptidase 16)
- EVL (Enah/Vasp-like)
- ICAM5 (intercellular adhesion molecule 5)
- SHMT1 (serine hydroxymethyltransferase 1)
- AQP2 (aquaporin 2)
- CRTC2 (CREB regulated transcription coactivator 2)
- KRT10 (keratin 10)
- ACACB (acetyl-CoA carboxylase beta)
- B2M (beta-2-microglobulin)
- TRPA1 (transient receptor potential cation channel subfamily A member 1)
- GRIN2B (glutamate ionotropic receptor NMDA type subunit 2B)
- HCN1 (hyperpolarization activated cyclic nucleotide gated potassium channel 1)
- SAMHD1 (SAM and HD domain containing deoxynucleoside triphosphate triphosphohydrolase 1)
- ACOT13 (acyl-CoA thioesterase 13)
- CRTC3 (CREB regulated transcription coactivator 3)
- TDO2 (tryptophan 2,3-dioxygenase)
- ALDH1A3 (aldehyde dehydrogenase 1 family member A3)
- SOD2 (superoxide dismutase 2)
- GNMT (glycine N-methyltransferase)
- AQP10 (aquaporin 10)
- HSD17B8 (hydroxysteroid 17-beta dehydrogenase 8)
- ALDH9A1 (aldehyde dehydrogenase 9 family member A1)
- KCNJ2 (potassium inwardly rectifying channel subfamily J member 2)
- RRM1 (ribonucleotide reductase catalytic subunit M1)
- VASP (vasodilator stimulated phosphoprotein)
- ACACA (acetyl-CoA carboxylase alpha)
- TRPM2 (transient receptor potential cation channel subfamily M member 2)
- KRT1 (keratin 1)
- HSD17B10 (hydroxysteroid 17-beta dehydrogenase 10)
- APPL2 (adaptor protein, phosphotyrosine interacting with PH domain and leucine zipper 2)
- CRTC1 (CREB regulated transcription coactivator 1)
- GRIN1 (glutamate ionotropic receptor NMDA type subunit 1)
- GLS (glutaminase)
- TRPV1 (transient receptor potential cation channel subfamily V member 1)
- TK1 (thymidine kinase 1)

Identifier: GO:0051262
Synonyms: protein tetramer assembly; protein tetramer biosynthesis; protein tetramer biosynthetic process; protein tetramer formation
Parent terms: is a protein complex oligomerization
Child terms with annotated genes: protein homotetramerization (35); protein heterotetramerization (9)
